microRNA set: Bile secretion
Species: Homo sapiens
Database: miEAA, miRPathDB KEGG mature

microRNAs (8):
hsa-miR-1538, hsa-miR-212-3p, hsa-miR-223-3p, hsa-miR-2277-3p, hsa-miR-4318, hsa-miR-4539, hsa-miR-4745-3p, hsa-miR-941
